Disease: Oligodontia-Colorectal Cancer Syndrome
Species: Homo sapiens
Database: Rat Genome Database disease ontology annotations
Identifier: DOID:9007387
Synonyms: ODCRCS; oligodontia-cancer predisposition syndrome; tooth agenesis-colorectal cancer syndrome
Parent terms: is a anodontia; is a syndrome; is a colorectal cancer
Evidence codes: EXP inferred from experiment; IAGP association of genotype and phenotype

Genes annotated directly (2):
- AXIN2 (axin 2): EXP from CTD; IAGP from ClinVar; IAGP from OMIM; 20 more
- IFT172 (intraflagellar transport 172): IAGP from ClinVar PMID:25741868
